Organism: Mus musculus
Source: Mouse Genome Informatics, Mammalian Phenotype annotations of single-gene genotypes

Genes whose perturbation gives this phenotype (6):
- Chrnb2 (cholinergic receptor nicotinic beta 2 subunit): Chrnb2<tm1Jpc>/Chrnb2<tm1Jpc> PMID:15450117
- Ednra (endothelin receptor type A): Ednra<tm1Ywa>/Ednra<tm1Ywa> PMID:9449664
- Fut8 (fucosyltransferase 8): Fut8<tm1Nta>/Fut8<tm1Nta> PMID:16236725
- Ndufs4 (NADH:ubiquinone oxidoreductase core subunit S4): Ndufs4<tm1.1Rpa>/Ndufs4<tm1.1Rpa> PMID:22653057
- Pask (PAS domain containing serine/threonine kinase): Pask<tm1Weng>/Pask<tm1Weng> PMID:18509100
- Phox2b (paired-like homeobox 2b): Phox2b<tm1Jbr>/Phox2b<+> PMID:14627719

Further genes annotated to more specific terms (47):
- Mir34a (microRNA 34a)
- Drd2 (dopamine receptor D2)
- Nmral1 (NmrA-like family domain containing 1)
- Slc5a3 (solute carrier family 5 (inositol transporters), member 3)
- Cdh26 (cadherin-like 26)
- Pkdcc (protein kinase domain containing, cytoplasmic)
- Nadsyn1 (NAD synthetase 1)
- Casp4 (caspase 4, apoptosis-related cysteine peptidase)
- Kcnj3 (potassium inwardly-rectifying channel, subfamily J, member 3)
- Parp12 (poly (ADP-ribose) polymerase family, member 12)
- Dusp13b (dual specificity phosphatase 13B)
- Slc13a3 (solute carrier family 13 (sodium-dependent dicarboxylate transporter), member 3)
- Klk4 (kallikrein related-peptidase 4 (prostase, enamel matrix, prostate))
- Pbx3 (pre B cell leukemia homeobox 3)
- Ighmbp2 (immunoglobulin mu DNA binding protein 2)
- Aldoc (aldolase C, fructose-bisphosphate)
- Eps8l1 (EPS8 signaling adaptor L1)
- Ndn (necdin, MAGE family member)
- Semg1 (semenogelin 1)
- Gpsm1 (G-protein signalling modulator 1 (AGS3-like, C. elegans))
- Gpank1 (G patch domain and ankyrin repeats 1)
- Hbb-b1 (hemoglobin, beta adult major chain)
- Adipoq (adiponectin, C1Q and collagen domain containing)
- Phox2a (paired-like homeobox 2a)
- Pfn4 (profilin family, member 4)
- Muc5b (mucin 5, subtype B, tracheobronchial)
- Arap1 (ArfGAP with RhoGAP domain, ankyrin repeat and PH domain 1)
- Syt17 (synaptotagmin XVII)
- Plcb2 (phospholipase C, beta 2)
- Phpt1 (phosphohistidine phosphatase 1)
- Taar6 (trace amine-associated receptor 6)
- Lta (lymphotoxin A)
- Egln1 (egl-9 family hypoxia-inducible factor 1)
- Ache (acetylcholinesterase)
- Nos1 (nitric oxide synthase 1, neuronal)
- Spata6 (spermatogenesis associated 6)
- Nipal3 (NIPA-like domain containing 3)
- Catsper3 (cation channel, sperm associated 3)
- Trappc2 (trafficking protein particle complex 2)
- P2rx2 (purinergic receptor P2X, ligand-gated ion channel, 2)
- Pnck (pregnancy upregulated non-ubiquitously expressed CaM kinase)
- Lepr (leptin receptor)
- Higd1c (HIG1 domain family, member 1C)
- Il13 (interleukin 13)
- Thpo (thrombopoietin)
- Gpr4 (G protein-coupled receptor 4)
- Epo (erythropoietin)

Phenotype: abnormal pulmonary ventilation
anomaly of the respiratory minute volume, or the total volume of gas per minute inspired or expired expressed in liters per minute; refers to the exchange of air between the total respiratory space and the environment
Identifier: MP:0002338
Synonyms: abnormal respiratory minute volume
Parent terms: is a abnormal respiratory mechanics
Child terms with annotated genes: increased pulmonary ventilation (17); decreased pulmonary ventilation (39)
